nephrotic syndrome type 6
Mus musculus, Alliance of Genome Resources disease annotations

A familial nephrotic syndrome that has material basis in homozygous mutation in the PTPRO gene on chromosome 12p12.

Identifier: DOID:0080384
Synonyms: NPHS6; PTPRO-RELATED CONDITION
Parent terms: is a autosomal recessive disease; is a familial nephrotic syndrome
Evidence codes: IEA electronic annotation

Associated genes (1):
- Ptpro (protein tyrosine phosphatase receptor type O): implicated via orthology, IEA based on PTPRO (Hsa)
